Organism: Rattus norvegicus
Source: Rat Genome Database, Mammalian Phenotype annotations

Genes whose perturbation gives this phenotype (2):
- Adamts13 (ADAM metallopeptidase with thrombospondin type 1 motif, 13): PMID:41915891
- Ahr (aryl hydrocarbon receptor): PMID:23859880

Phenotype: thrombocytopenia
fewer than the normal numbers of the non-nucleated cells found in the blood and involved in blood coagulation
Identifier: MP:0003179
Synonyms: decreased platelet cell number; decreased thrombocyte number; reduced platelet count; thrombopenia
Parent terms: is a abnormal platelet cell number; is a decreased myeloid cell number
